# Overexpressed in senescent cells

Organism: Homo sapiens
Source: CellAge

Genes (525):
MAP3K7CL, ABHD4, SEMA3C, H2AC6, PSTPIP2, HLA-B, CERCAM, RAB6B, PDCD1LG2, FBXO6, TGOLN2, GPR155, ITPRIPL2, DGKA, SERPINI1, KIF3C, PSG4, APP, CPQ, DNAAF11, GABARAP, PDK2, KLHL24, GLMP, MDM2,
FZD8, GINM1, SAMD9, PGAP3, MXI1, NABP1, ENC1, CHPF2, EMC7, TMBIM1, ANKRD29, CBX7, ASAH1, ATP6V0D1, ZFAND5, HAGH, MAN2B2, ATP6AP1, COL8A1, OTUD1, TMEM59, BSDC1, TMEM178B, MXD4, ANKRD1,
H2BC4, AOX1, SERPINB2, SIPA1L1, SP110, MAMDC2, CAP2, BPGM, TMEM35A, ADAMTS5, AK3, DAB2, TMEM9B, SCD5, PINK1, TNFRSF21, TMEM106B, FUCA1, CASTOR3P, IFIT3, GFPT1, INPP5D, ATP6V0E1, TSC22D1, UCHL1,
SVIL, NDRG1, PGRMC2, TSPAN11, DYNLRB2, ATP6V1A, KCTD16, MARCHF2, KCNMB4, WDR26, ARHGEF37, CTSZ, CDC50A, CD163L1, ADIPOR1, ETV7, MEST, TSPAN13, RNF11, SLC16A3, GPR137B, TIMP3, ZNFX1, SLC43A2, IFIT1,
FLNC, FNDC4, CPPED1, SERINC2, POMGNT1, DDAH1, ARL15, TAF13, FILIP1L, GABARAPL1, PCDH10, C3, KIAA1191, GDE1, COQ10B, PRNP, HHAT, PCDHB2, GLRX, FHL1, CNNM2, CLIP3, DNASE1L1, OSTM1, PIP4K2C,
LMBRD2, DNER, NCKAP5, GLB1, SORT1, C19orf18, NIPAL3, ADAM23, SLC9A7, FANK1, LACC1, BTG2, SCUBE3, PCDHB16, SLC17A5, IFIT2, OGFRL1, IFIH1, PGM2L1, PCNX1, LOX, SUGCT, RNF103, MFSD1, ARHGEF3,
TGM2, GPNMB, ARMCX3, COX7A1, MAN1B1, SHC4, INA, TNFRSF10B, GAS6, SLC31A2, ANGPT1, SPARC, CAVIN4, ATP10D, MXRA7, PAMR1, DHRS3, MFGE8, PEA15, CTSF, CD36, PCDHB8, ATP2B4, SAMD12, SAMTOR,
CDH10, ISG15, PRPS1, EDEM2, MAP1LC3B, PLXNA3, SULF2, TANGO2, HTRA1, BTC, NPDC1, SULF1, COXFA4L3, GPC1, TRPV2, IFI6, TPRG1L, SQOR, SLC25A20, PRICKLE2, LRP1, GBA1, IGIP, DYNLT3, MYOZ2,
H2BC6, GNPTG, DRAM1, ELL2, PODXL, IGFBP7, PAPSS2, TMEM45A, PLXDC2, DNAJB9, CREBRF, IGF2R, L1CAM, HEG1, C5orf46, SAT1, MRAS, SLC1A1, BRI3, AKR1B1, MFSD11, TM2D1, PCYOX1, CXCL10, LAMB2,
ARRDC4, CCNG1, FOLR3, PIK3IP1, FTH1, DDA1, DPP4, LRP12, BLCAP, ZNF610, ZMAT3, RRAS, MYLK, ATP6V0A4, AMPD3, ARF4, TUBG2, CDKN1A, CYB5D2, DNAI3, ISCU, UBE2H, C1orf198, EDN1, PREPL,
NUAK1, TMEM127, RIMS1, WFS1, GOLGB1, SMURF2, CNN1, ITM2B, IDS, RND3, PSG6, LINGO2, CLDN1, ZNF582, ATP6AP2, MMP3, YPEL5, KIAA0930, VPS41, PSG2, FBXL20, LUM, NAP1L5, PNRC1, RHBDD2,
ANXA4, FBXO32, LAMC1, ATOSA, FN1, OPTN, TLR3, IRAG1, PRSS23, TCTN3, P2RX5, H1-2, PLOD2, SAMD9L, DUSP6, H4C8, DNAJB4, SLC35F5, HSPB8, WDR47, UBR3, MGARP, USP53, CMYA5, CTSB,
FAXDC2, TIGAR, F3, APOL2, COBLL1, PTPRK, THBS1, CLN8, JMY, STAT1, PAM, ICAM1, H2BC12, RRM2B, PIK3R3, PSG9, MLLT11, LMCD1, MAPRE3, DHRS7, PLA2G15, CDKN2A, BAIAP2L1, TBC1D9, NPC2,
MPC2, KCNN2, ACYP2, ORMDL3, SCG2, ANTXR1, RIGI, SOX4, SMPD1, EPAS1, CRYL1, TXNIP, GDF15, FGF2, PRAF2, SIL1, DIO2, GPER1, ABCA3, LRPAP1, STC2, IGFBP5, STC1, GRN, OPN3,
TVP23B, SELENOM, SERINC1, CPA4, CTSD, IFI27, PLCB4, RHOU, EDIL3, TMEM47, FRMD6, CYSTM1, DHRS1, CCND2, PSG7, LOXL2, ANO10, P3H2, APLP1, TNFSF10, IFITM3, TANC1, NXPE3, SH3PXD2A, TMEM217,
HEXB, ITGAV, H2BC21, TIMP2, CTSA, LRP10, ITGA2, DKK3, DPYSL4, TGFB2, ATOSB, TPM1, CYB561A3, PRRG1, FNDC3B, AHNAK2, VAMP2, CCDC9B, SEMA6A, HDAC9, ADAM19, DUSP3, TAPBP, C11orf96, MANSC1,
CD81, CYP2U1, ITFG1, RAB11FIP5, RAI14, PLA2G4C, IPO13, PIGZ, PSG1, LMOD1, ATG4A, CCN2, SLC20A2, SLFN12, CAV2, HERC6, CITED2, SPATA18, ATP6V1G1, SYT1, RIN2, PPP1R3C, PLOD1, MX1, WNT5A,
PSG5, KCTD4, GM2A, PHTF2, RIOK3, NBEAL1, CREG1, P4HA2, DCBLD1, IGFBP3, ZBTB20, TAP1, ARHGAP29, MANBA, SLC44A2, DAGLB, SERINC3, STYK1, LPCAT2, KRTAP1-5, SLC25A45, VKORC1, GADD45A, TMTC1, CRYAB,
CALCOCO1, GALNT5, AHCYL2, CALD1, NRBP2, PLSCR4, MCFD2, ULBP2, EFEMP1, FAM219A, FAM43A, SARAF, SLC25A4, FAT1, FAS, STX12, MARCHF4, TOB1, H2BC5, SYNGR2, PLEKHA1, GRINA, ZFYVE1, DUSP10, PLPP4,
NAP1L3, LIMCH1, CDKN2B, SESN1, TBC1D19, ATP6V0C, LIPA, NCSTN, ANGPTL4, NTN4, PTPRM, ITGB5, PLAT, CYB5R1, REEP5, EPHA4, KCNJ2, TRIM22, LRRN3, MMP12, GASK1B, SGIP1, RAB40B, MCOLN1, GLS,
PERP, TM7SF3, SLC46A3, CYFIP2, STS, CCND1, DDB2, ARMC9, APH1B, SELENOW, TNFRSF10D, SNPH, TMEM131, RETSAT, RBM24, MASP1, PLAAT4, ZBTB4, TPM2, NEXN, TP53INP1, SGSH, MAST3, FRY, SYNGR1
